Organism: Homo sapiens
Source: Gene Ontology annotations
Aspect: biological process
Evidence codes: IBA biological aspect of ancestor; IDA direct assay; IEA electronic annotation; IMP mutant phenotype; ISS sequence or structural similarity

Genes annotated directly (6):
- BFAR (bifunctional apoptosis regulator): involved in, IMP PMID:21068390
- DDRGK1 (DDRGK domain containing 1): involved in, IDA PMID:28128204; IDA PMID:32160526; IBA; IEA
- DNAJB9 (DnaJ heat shock protein family (Hsp40) member B9): involved in, ISS
- HSPA5 (heat shock protein family A (Hsp70) member 5): involved in, ISS
- TMBIM6 (transmembrane BAX inhibitor motif containing 6): involved in, IDA PMID:19328063
- UFL1 (UFM1 specific ligase 1): involved in, IDA PMID:32160526

GO term: negative regulation of IRE1-mediated unfolded protein response
Any process that stops, prevents or reduces the frequency, rate or extent of the IRE1-mediated unfolded protein response.
Identifier: GO:1903895
Synonyms: down regulation of endoplasmic reticulum unfolded protein response; IRE1 signaling; down regulation of IRE1 branch of UPR; down regulation of IRE1-mediated unfolded protein response; down regulation of UPR signaling by IRE1 stress sensor; down-regulation of endoplasmic reticulum unfolded protein response; IRE1 signaling; down-regulation of IRE1 branch of UPR
Parent terms: is a negative regulation of endoplasmic reticulum unfolded protein response; is a regulation of IRE1-mediated unfolded protein response
Regulates: negatively regulates IRE1-mediated unfolded protein response
